Organism: Homo sapiens
Source: Orphanet rare diseases and associated genes

Associated genes (1):
- GLB1 (galactosidase beta 1): disease-causing germline mutation(s), PMID:24156116

Disease: GM1 gangliosidosis type 3
GM1 gangliosidosis type 3 is a mild, chronic, adult form of GM1 gangliosidosis characterized by onset generally during childhood or adolescence and by cerebellar dysfunction.
Identifier: ORPHA:79257
Parent terms: is a GM1 gangliosidosis
